Disease: Inosine Triphosphatase Deficiency
Species: Homo sapiens
Database: Rat Genome Database disease ontology annotations
Identifier: DOID:9004174
Synonyms: INOSINE TRIPHOSPHATE PYROPHOSPHOHYDROLASE DEFICIENCY
Parent terms: is a inherited metabolic disorder
Evidence codes: EXP inferred from experiment; IAGP association of genotype and phenotype

Genes annotated directly (1):
- ITPA (inosine triphosphatase): EXP from CTD; IAGP from OMIM; IAGP from ClinVar PMID:16199547; 5 more
